Organism: Dictyostelium discoideum
Source: Gene Ontology annotations
Aspect: biological process
Evidence codes: IMP mutant phenotype

Genes annotated directly (1):
- amtA (ammonium transporter): involved in, IMP PMID:17951519; IMP PMID:19108721

GO term: intracellular ammonium homeostasis
A homeostatic process involved in the maintenance of a steady state level of ammonium within a cell.
Identifier: GO:0097275
Synonyms: cellular ammonia homeostasis; cellular ammonium homeostasis
Parent terms: is a intracellular chemical homeostasis; is a ammonium homeostasis
